Organism: Homo sapiens
Source: Harmonizome dataset HMDB Metabolites of Enzymes
Set type: metabolite
Association: protein-metabolite associations by manual literature curation
Measurement: association by literature curation

Genes (34):
- LIPF (lipase F, gastric type)
- DGAT1 (diacylglycerol O-acyltransferase 1)
- APOB (apolipoprotein B)
- CD36 (CD36 molecule (CD36 blood group))
- LIPG (lipase G, endothelial type)
- PLB1 (phospholipase B1)
- MOGAT2 (monoacylglycerol O-acyltransferase 2)
- SLC27A1 (solute carrier family 27 member 1)
- P4HB (prolyl 4-hydroxylase subunit beta)
- PNPLA4 (patatin like domain 4, phospholipase and triacylglycerol lipase)
- PNLIPRP2 (pancreatic lipase related protein 2 (gene/pseudogene))
- CPT2 (carnitine palmitoyltransferase 2)
- LIPC (lipase C, hepatic type)
- DGAT2 (diacylglycerol O-acyltransferase 2)
- MOGAT3 (monoacylglycerol O-acyltransferase 3)
- PNLIP (pancreatic lipase)
- CPT1A (carnitine palmitoyltransferase 1A)
- APOE (apolipoprotein E)
- PNLIPRP1 (pancreatic lipase related protein 1)
- MTTP (microsomal triglyceride transfer protein)
- CETP (cholesteryl ester transfer protein)
- CEL (carboxyl ester lipase)
- APOC3 (apolipoprotein C3)
- LIPE (lipase E, hormone sensitive type)
- MOGAT1 (monoacylglycerol O-acyltransferase 1)
- APOA4 (apolipoprotein A4)
- APOA1 (apolipoprotein A1)
- MGLL (monoglyceride lipase)
- LIPA (lipase A, lysosomal acid type)
- APOA5 (apolipoprotein A5)
- CES1 (carboxylesterase 1)
- PNPLA3 (patatin like domain 3, 1-acylglycerol-3-phosphate O-acyltransferase)
- CPT1B (carnitine palmitoyltransferase 1B)
- LPL (lipoprotein lipase)

Set: TG(18:2(9Z,12Z)/18:3(6Z,9Z,12Z)/18:2(9Z,12Z))
Link: http://www.hmdb.ca/metabolites/HMDB52636
